# (12E,20Z,18S)-8-hydroxyvariabilin

Organism: Homo sapiens
Source: DSigDB
Evidence: ChEMBL activity

Targets (1):
- GLRA1 (glycine receptor alpha 1)
